Organism: Homo sapiens
Source: Harmonizome dataset HuGE Navigator Gene-Phenotype Associations
Set type: phenotype
Association: gene-phenotype associations by automated GWAS curation
Measurement: genetic association by text-mining

Genes (36):
- ABCC8 (ATP binding cassette subfamily C member 8)
- ADIPOQ (adiponectin, C1Q and collagen domain containing)
- ADM (adrenomedullin)
- ADRB2 (adrenoceptor beta 2)
- ADRB3 (adrenoceptor beta 3)
- APOA5 (apolipoprotein A5)
- APOE (apolipoprotein E)
- CAPN10 (calpain 10)
- CDKAL1 (CDKAL1 threonylcarbamoyladenosine tRNA methylthiotransferase)
- CDKN2A (cyclin dependent kinase inhibitor 2A)
- CDKN2B (cyclin dependent kinase inhibitor 2B)
- FABP2 (fatty acid binding protein 2)
- GCK (glucokinase)
- GCKR (glucokinase regulator)
- GYS1 (glycogen synthase 1)
- HHEX (hematopoietically expressed homeobox)
- HNF1B (HNF1 homeobox B)
- HNF4A (hepatocyte nuclear factor 4 alpha)
- IDE (insulin degrading enzyme)
- IGF2BP2 (insulin like growth factor 2 mRNA binding protein 2)
- IL6 (interleukin 6)
- IRS1 (insulin receptor substrate 1)
- KCNJ11 (potassium inwardly rectifying channel subfamily J member 11)
- LEPR (leptin receptor)
- LIPC (lipase C, hepatic type)
- OPRM1 (opioid receptor mu 1)
- PPARA (peroxisome proliferator activated receptor alpha)
- PPARG (peroxisome proliferator activated receptor gamma)
- PPARGC1A (PPARG coactivator 1 alpha)
- SH2B1 (SH2B adaptor protein 1)
- SLC2A1 (solute carrier family 2 member 1)
- SLC30A8 (solute carrier family 30 member 8)
- TCF7L2 (transcription factor 7 like 2)
- TNF (tumor necrosis factor)
- UCP2 (uncoupling protein 2)
- WFS1 (wolframin ER transmembrane glycoprotein)

Gene set: Glucose Metabolism Disorders
